microRNA set: GO0045627 positive regulation of t helper 1 cell differentiation
Species: Homo sapiens
Database: miEAA, miRWalk GO mature

microRNAs (8):
- hsa-miR-1-3p
- hsa-miR-1260b
- hsa-miR-148b-3p
- hsa-miR-16-5p
- hsa-miR-21-5p
- hsa-miR-335-5p
- hsa-miR-9-5p
- hsa-miR-98-5p
